# P4HB

Organism: Homo sapiens
Source: miEAA, miRTarBase mature

microRNAs (52):
hsa-miR-7110-5p hsa-miR-6752-5p hsa-miR-615-3p hsa-miR-6791-5p hsa-miR-548e-5p hsa-miR-483-5p hsa-miR-6516-3p hsa-miR-378i hsa-miR-4710 hsa-miR-4308 hsa-miR-3919 hsa-miR-92a-3p hsa-miR-6758-5p hsa-miR-597-5p hsa-miR-6782-5p hsa-miR-378f hsa-miR-6856-5p hsa-miR-3672 hsa-miR-6077 hsa-miR-887-3p hsa-miR-1252-5p hsa-miR-668-3p hsa-miR-4756-3p hsa-miR-3650 hsa-miR-378b
hsa-miR-518c-5p hsa-miR-4638-3p hsa-miR-378a-3p hsa-miR-422a hsa-miR-6134 hsa-miR-183-5p hsa-miR-4520-3p hsa-miR-670-5p hsa-miR-484 hsa-miR-378d hsa-miR-7854-3p hsa-miR-1294 hsa-miR-298 hsa-miR-378h hsa-miR-514a-5p hsa-miR-451b hsa-miR-188-5p hsa-miR-6842-5p hsa-miR-135b-3p hsa-miR-548n hsa-miR-378e hsa-miR-378c hsa-miR-4787-5p hsa-miR-4292 hsa-miR-642b-5p
hsa-miR-18a-3p hsa-miR-210-3p
